Organism: Canis lupus familiaris
Source: Gene Ontology annotations
Aspect: biological process
Evidence codes: IBA biological aspect of ancestor; IEA electronic annotation

Genes annotated directly (5):
- AURKA (aurora kinase A): involved in, IEA
- KATNAL2 (katanin catalytic subunit A1 like 2): involved in, IBA
- MOS (MOS proto-oncogene, serine/threonine kinase): involved in, IEA
- TUBG1 (tubulin, gamma 1): involved in, IBA; IEA
- TUBG2: involved in, IBA

Further genes annotated to more specific terms (5):
DCAF13, DDB1, NDC80, PTEN, WASHC5

GO term: meiotic spindle organization
A process that is carried out at the cellular level which results in the assembly, arrangement of constituent parts, or disassembly of the microtubule spindle during a meiotic cell cycle.
Identifier: GO:0000212
Synonyms: meiotic spindle organisation; spindle organization during meiosis
Parent terms: is a spindle organization; is a meiotic cell cycle process
Child terms with annotated genes: meiotic spindle assembly (5)
